Gene set: GTEx Brain 20-29 vs 30-39
Species: Homo sapiens
Database: Enrichr library GTEx Aging Signatures 2021
Set type: genes differentially expressed between older and younger samples
Resource: https://gtexportal.org/

Up-regulated or higher (250):
CYP4F3, PPM1K-DT, F11, PWP2, OASL, CREB3L3, CXCL3, DUX4L27, NT5C3AP1, DDX43, GJB6, POU6F2, ETNPPL, ENO1-AS1, MEOX1, NR2E1, OR2L2, RN7SL585P, ACOT6, LINC01058, MUCL3, ZNF716, PITX2, SLC30A8, LCN2,
GAPDHP49, GGNBP1, EIF2AP4, LOC105374811, GTF2IP14, LINC00967, FCN1, USP17L1, DEPTOR-AS1, SLC25A21, LOC100421173, RPS3P5, SCTR, CNGA1, LOC105370616, CXCL10, LINC00853, LOC441666, LINC01995, DDX59-AS1, GSTT2, LINC01291, TUBAL3, ZNF603P, MGAT4C,
BMS1P15, C19orf67, TMPRSS3, NOC2LP1, USP32P2, RPL32P30, LINC00391, RPSAP52, SLC39A12, SLC5A7, PLAC9P1, SELP, LRRC77P, SMN2, TMEM26, ZNF99, LINC02610, OR2L6P, DNAH7, HMGA2, TAAR3P, LINC01115, DCAF13P1, LOC105378052, GDF6,
PON1, LOC102724560, SPIN2A, RAB6C, NXF3, CHI3L2, GTF2H2, RHOXF1-AS1, SLC19A4P, MTND6P22, IGFBP1, TRPM1, SLC7A11-AS1, KIAA0087, IFI44L, DUXAP8, MYO5BP2, LOC730338, ZNF728, ECEL1P2, CXCL2, MALRD1, LINC01352, FAM86JP, SEC24AP1,
LINC02028, S100A12, PPIAL4H, RPL31P6, S100A8, CLSTN2-AS1, GPS2P1, LOC101928797, HIF3A, MATN3, LOC105274304, LINC01690, PIWIL1, ZNF676, NLRP12, LINC01124, AXDND1, PGM5P4-AS1, MMP8, TLR4, LHCGR, MC4R, ATP13A4, CCDC190, GOLGA2P9,
NPY2R, SLC5A4, CRISP3, CEACAM3, THNSL2, LINC00184, LDHC, LOC101928401, LDHAL6A, FABP1, RUFY4, VCAM1, IFI44, BTBD3-AS1, GBP1P1, GUSBP3, CP, ITGB4, MTCO2P16, MTND4P35, POU2AF3, SLC17A6, VN1R87P, CA12, DEFA3,
TXNIP, CEACAM8, TXNDC2, LOC100421094, RETN, TM4SF19-AS1, MARCOL, KCNG4, MROH3P, MEPE, CRIPTO, CNTNAP3B, DNMBP-AS1, FAM106A, CBLN4, LOC100129066, PIGO-AS1, LOC112268411, DEFA4, SULT1C2, ARG1, NGB, SNHG31, ORM1, EMILIN3,
SERPINA3, SERF1A, MS4A3, POM121L2, LINC01506, FGA, SLC7A3, CXCL1, PKN2-AS1, TSPEAR-AS1, SLC6A12-AS1, LOC100128325, UROC1, VIPR2, TBC1D3H, SUN3, MT1G, C2CD4B, MIR181A2HG, HMGA2-AS1, SLC6A11, LINC02406, ZNF648, SLC14A1, LINC01535,
FRMD6-AS2, ERVMER34-1, PRLHR, PKHD1L1, LMO7-AS1, RPL21P42, TPSD1, MAFTRR, WNT3, GLI3, BPI, LOC101928107, SLC16A9, LINC01785, TSTD3P, LOC729654, PLA1A, LOC100996442, SELE, LOC101928909, LHX9, ZNF442, LINC02026, OR7E136P, ZNF311,
SLC19A3, RAET1G, LLPH-DT, BMS1P16, GATD3, RPL7AP28, FAM225B, PAX7, VN1R28P, CXCL11, NPIPB2, TLCD1, TCN1, EMX2, LOC105374438, LTF, RORB, NOTO, SPATA18, LOC100288637, SCGB1D2, S100A9, WDR11-DT, PADI4, PAPLN

Down-regulated or lower (250):
A3GALT2, ACP3, ADAM28, ADGRG7, ADM2, ALDH3B2, ANKRD22, APBB1IP, ARAP1-AS2, ARHGAP9, ATE1OSP, BATF, BCRP9, BCYRN1, BMS1P10, C10orf71, C3, CALML5, CAPN6, CAPNS2, CASP14, CCL3, CCL3L3, CCL4L2, CCR5,
CD300A, CD300C, CD69, CD7, CH25H, CLDN2, CLEC7A, CLEC9A, CLECL1, CPVL, CRYGEP, CSF1R, CSNK1G2-AS1, CT45A1, CT55, CTAG2, CTRB1, CYP21A1P, CYTH4, CYTIP, DAPP1, DCD, DHH, DHRS9, DOCK8,
DSC3, DSG3, EEF1DP4, EGR1, EGR2, EGR4, FASLG, FBP2, FCER1G, FCGR1A, FCGR1BP, FCGR2A, FCGR3A, FGD2, FHAD1-AS1, FLG2, FOS, FOSB, GH1, GOLGA6L10, GOLGA8O, GP2, GPR160, H2BC8, HAMP,
HAVCR1, HCK, HK2, HLA-DQA2, HLA-DQB1-AS1, HLA-DQB2, HLA-DRA, HLA-DRB5, HNRNPA3P12, HOXA4, HOXA5, HOXB2, HSPA1A, HSPA1B, HSPA6, IBSP, ICOSLG, IKZF1, IL1B, IRF6, IRF8, ITGAM, ITGAX, ITGB3, IYD,
JUNB, KIR3DX1, KLK1, KLK11, KLK2, KLK3, KPRP, KRT1, KRT14, KRT15, KRT16P6, KRT2, KRT5, KRT6A, KRT6B, KRT77, LAD1, LAIR1, LAPTM5, LAT2, LCE1C, LCK, LGALS2, LILRA4, LILRB1,
LILRB4, LINC00619, LINC00648, LINC01402, LINC01435, LINC01504, LINC01736, LINC01907, LINC02381, LINC02556, LINC02714, LINC02864, LINC02899, LNCOG, LOC100419170, LOC100422627, LOC101928517, LOC101929331, LOC102724163, LOC102724265, LOC102724323, LOC102724843, LOC107985688, LOC117779438, LOC728488,
LY6D, MAGED4, MILR1, MIR1-1HG, MMP3, MRTFA-AS1, MTDHP3, MTRNR2L1, MUC22, MUC7, MYO1G, MYOCD, NAPSB, NAT8, NEUROG3, NOS2P3, NPAS4, NPIPA5, NR4A1AS, OLR1, OSM, P2RX2, P2RY6, PARVG, PCDHA13,
PCDHA9, PCOTH, PDE4DIPP4, PIGR, PIK3R5, PIK3R6, PIP, PITX3, PNLIP, PRL, PRR15L, PRSS1, PRSS2, PSAPL1, PSME2P5, PTGS1, PTPRC, RASAL3, RBM47, REG1B, RGS1, RGS18, RHOXF1, RNASE6, RNVU1-19,
RNVU1-4, RPA4, RPL15P11, RPL7P18, RPS10P1, RPS14P1, RUNX1, RUNX2, SCGB2A2, SECTM1, SERPINB5, SERTM2, SFTPB, SIGLEC7, SLC2A5, SLC66A2P2, SMAD6, SMG1P4, SOST, SPP1, SRP14P2, ST8SIA6-AS1, SUCNR1, TASL, TBC1D3E,
TFEC, TFF2, TG, TH, TIFAB, TLR10, TLR7, TMEM52B, TNF, TNFRSF10A-DT, TNFRSF8, TNFSF14, TNFSF8, TNN, TREML1, TRIM31, TRIM31-AS1, TYROBP, UCN2, USP32P1, VENTX, WDFY4, WFIKKN1, ZKSCAN8P2, ZNF366
